# ST8SIA5

Organism: Homo sapiens
Source: miEAA, miRTarBase mature

microRNAs (9):
- hsa-miR-1257
- hsa-miR-3136-5p
- hsa-miR-3163
- hsa-miR-4439
- hsa-miR-4668-3p
- hsa-miR-548az-5p
- hsa-miR-548t-5p
- hsa-miR-595
- hsa-miR-943
